UDP
Homo sapiens, Enrichr library Metabolomics Workbench Metabolites 2022

Set type: enzymes and proteins linked to a metabolite
Resource: https://www.metabolomicsworkbench.org/

Genes (59):
- ALG5 (ALG5 dolichyl-phosphate beta-glucosyltransferase)
- B3GNT2 (UDP-GlcNAc:betaGal beta-1,3-N-acetylglucosaminyltransferase 2)
- B3GNT3 (UDP-GlcNAc:betaGal beta-1,3-N-acetylglucosaminyltransferase 3)
- B3GNT4 (UDP-GlcNAc:betaGal beta-1,3-N-acetylglucosaminyltransferase 4)
- B4GALT1 (beta-1,4-galactosyltransferase 1)
- B4GALT2 (beta-1,4-galactosyltransferase 2)
- B4GALT4 (beta-1,4-galactosyltransferase 4)
- B4GALT5 (beta-1,4-galactosyltransferase 5)
- B4GALT6 (beta-1,4-galactosyltransferase 6)
- CANT1 (calcium activated nucleotidase 1)
- CHPF (chondroitin polymerizing factor)
- CHPF2 (chondroitin polymerizing factor 2)
- CHSY1 (chondroitin sulfate synthase 1)
- CHSY3 (chondroitin sulfate synthase 3)
- CMPK1 (cytidine/uridine monophosphate kinase 1)
- CMPK2 (cytidine/uridine monophosphate kinase 2)
- COLGALT1 (collagen beta(1-O)galactosyltransferase 1)
- COLGALT2 (collagen beta(1-O)galactosyltransferase 2)
- ENTPD5 (ectonucleoside triphosphate diphosphohydrolase 5)
- ENTPD8 (ectonucleoside triphosphate diphosphohydrolase 8)
- GNE (glucosamine (UDP-N-acetyl)-2-epimerase/N-acetylmannosamine kinase)
- GYG1 (glycogenin 1)
- GYG2 (glycogenin 2)
- GYS1 (glycogen synthase 1)
- GYS2 (glycogen synthase 2)
- LALBA (lactalbumin alpha)
- NME1 (NME/NM23 nucleoside diphosphate kinase 1)
- NME1-NME2 (NME1-NME2 readthrough)
- NME2 (NME/NM23 nucleoside diphosphate kinase 2)
- NME4 (NME/NM23 nucleoside diphosphate kinase 4)
- NME6 (NME/NM23 nucleoside diphosphate kinase 6)
- OGT (O-linked N-acetylglucosamine (GlcNAc) transferase)
- PFKL (phosphofructokinase, liver type)
- PFKM (phosphofructokinase, muscle)
- PFKP (phosphofructokinase, platelet)
- PLOD3 (procollagen-lysine,2-oxoglutarate 5-dioxygenase 3)
- RRM1 (ribonucleotide reductase catalytic subunit M1)
- RRM2 (ribonucleotide reductase regulatory subunit M2)
- RRM2B (ribonucleotide reductase regulatory TP53 inducible subunit M2B)
- UGCG (UDP-glucose ceramide glucosyltransferase)
- UGT1A1 (UDP glucuronosyltransferase family 1 member A1)
- UGT1A10 (UDP glucuronosyltransferase family 1 member A10)
- UGT1A3 (UDP glucuronosyltransferase family 1 member A3)
- UGT1A4 (UDP glucuronosyltransferase family 1 member A4)
- UGT1A5 (UDP glucuronosyltransferase family 1 member A5)
- UGT1A6 (UDP glucuronosyltransferase family 1 member A6)
- UGT1A7 (UDP glucuronosyltransferase family 1 member A7)
- UGT1A8 (UDP glucuronosyltransferase family 1 member A8)
- UGT1A9 (UDP glucuronosyltransferase family 1 member A9)
- UGT2A1 (UDP glucuronosyltransferase family 2 member A1 complex locus)
- UGT2A2 (UDP glucuronosyltransferase family 2 member A2)
- UGT2B10 (UDP glucuronosyltransferase family 2 member B10)
- UGT2B11 (UDP glucuronosyltransferase family 2 member B11)
- UGT2B15 (UDP glucuronosyltransferase family 2 member B15)
- UGT2B17 (UDP glucuronosyltransferase family 2 member B17)
- UGT2B28 (UDP glucuronosyltransferase family 2 member B28)
- UGT2B4 (UDP glucuronosyltransferase family 2 member B4)
- UGT2B7 (UDP glucuronosyltransferase family 2 member B7)
- UGT8 (UDP glycosyltransferase 8)
